Organism: Homo sapiens
Source: miEAA, NPInter precursor

microRNAs (3):
hsa-mir-148b, hsa-mir-6838, hsa-mir-148a

microRNA set: RBM5
